GO term: regulation of embryonic development
Species: Arabidopsis thaliana
Database: Gene Ontology annotations
Description: Any process that modulates the frequency, rate or extent of embryonic development.
Identifier: GO:0045995
Parent terms: is a regulation of multicellular organismal development
Regulates: regulates embryo development
Child terms with annotated genes: positive regulation of embryonic development (2); negative regulation of embryonic development (1)
Aspect: biological process
Evidence codes: IBA biological aspect of ancestor; IEA electronic annotation; IGI genetic interaction; IMP mutant phenotype

Genes annotated directly (16):
- FUS3 (AP2/B3-like transcriptional factor family protein): involved in, IMP PMID:28922765
- NSN1 (GTP-binding family protein): involved in, IMP PMID:22058024
- PGP1 (phosphatidylglycerolphosphate synthase 1): involved in, IMP PMID:24632290; IEA
- LUG (transcriptional corepressor LEUNIG): involved in, IMP PMID:18390806
- NAC084 (NAC domain containing protein 84): involved in, IBA
- ACLA-1 (ATP-citrate lyase A-1): acts upstream of or within, IMP PMID:15608338
- EDD1 (glycine-tRNA ligase): acts upstream of or within, IMP PMID:9707529
- MAPKKK7 (mitogen-activated protein kinase kinase kinase 7): involved in, IMP PMID:23087695
- AT2G24360 (Protein kinase superfamily protein): acts upstream of or within, IGI with AT4G31170 PMID:30101424
- MYB118 (myb domain protein 118): involved in, IMP PMID:19066902
- LUH (LEUNIG-like protein): involved in, IMP PMID:18390806
- TAG1 (membrane bound O-acyl transferase (MBOAT) family protein): acts upstream of or within, IMP PMID:11402213
- PGPS2 (phosphatidylglycerolphosphate synthase 2): involved in, IMP PMID:24632290; IEA
- NAM (NAC (No Apical Meristem) domain transcriptional regulator superfamily protein): involved in, IMP PMID:18849494; IBA
- AT1G02210 (NAC (No Apical Meristem) domain transcriptional regulator superfamily protein): involved in, IBA
- NAC2 (NAC domain containing protein 2): involved in, IMP PMID:18849494

Further genes annotated to more specific terms (3):
AIL5, TOR, VCL1
